anauxetic dysplasia 1
Homo sapiens, Alliance of Genome Resources disease annotations

An anauxetic dysplasia that has material basis in homozygous or compound heterozygous mutation in the RMRP gene on chromosome 9p13.

Identifier: DOID:0050640
Synonyms: ANXD; ANXD1; Spondylometaepiphyseal dysplasia, Anauxetic type; Spondylometaepiphyseal dysplasia, Menger type
Parent terms: is a autosomal recessive disease; is a anauxetic dysplasia
Evidence codes: IAGP association of genotype and phenotype

Associated genes (1):
- RMRP (RNA component of mitochondrial RNA processing endoribonuclease): implicated, IAGP
